Organism: Mus musculus
Source: miEAA, GO Annotations indirect mature

microRNAs (63):
mmu-miR-101a-3p, mmu-miR-101b-3p, mmu-miR-103-3p, mmu-miR-106a-5p, mmu-miR-107-3p, mmu-miR-1187, mmu-miR-1198-5p, mmu-miR-132-3p, mmu-miR-135a-5p, mmu-miR-136-5p, mmu-miR-144-3p, mmu-miR-15a-5p, mmu-miR-15b-5p, mmu-miR-16-5p, mmu-miR-17-5p, mmu-miR-184-3p, mmu-miR-1906, mmu-miR-1907, mmu-miR-1943-5p, mmu-miR-195a-5p, mmu-miR-1b-5p, mmu-miR-200b-3p, mmu-miR-20a-5p, mmu-miR-214-3p, mmu-miR-218-5p,
mmu-miR-24-3p, mmu-miR-297b-3p, mmu-miR-322-5p, mmu-miR-329-3p, mmu-miR-342-3p, mmu-miR-362-3p, mmu-miR-377-3p, mmu-miR-425-5p, mmu-miR-466a-3p, mmu-miR-466a-5p, mmu-miR-466b-3p, mmu-miR-466c-3p, mmu-miR-466d-3p, mmu-miR-466d-5p, mmu-miR-466e-3p, mmu-miR-466e-5p, mmu-miR-466f-3p, mmu-miR-466h-3p, mmu-miR-466i-3p, mmu-miR-466i-5p, mmu-miR-466k, mmu-miR-466l-5p, mmu-miR-466m-3p, mmu-miR-466n-5p, mmu-miR-466o-3p,
mmu-miR-466p-3p, mmu-miR-466p-5p, mmu-miR-467g, mmu-miR-497a-5p, mmu-miR-511-3p, mmu-miR-5119, mmu-miR-5125, mmu-miR-541-5p, mmu-miR-761, mmu-miR-764-5p, mmu-miR-7b-5p, mmu-miR-883a-5p, mmu-miR-9-5p

microRNA set: axo-dendritic transport (GO:0008088)
